# Mandibular_incisor

Organism: Homo sapiens
Source: Enrichr library Jensen TISSUES
Set type: genes or proteins expressed in a tissue or cell type
Resource: http://tissues.jensenlab.org/

Genes (24):
IMPA1, AOPEP, NHERF1, AMTN, AMBN, ITGB6, KLK4, SNRNP40, HEBP1, WDR72, PRDM10, PAX9, EDAR, AMELY, HSA-MIR-4639-5P, MSX1, ENAM, FAM20B, WNT10A, FANCL, HSA-MIR-1273D, MMP20, AMELX, TMEM54
